Phenotype: nuclei small
Species: Caenorhabditis elegans
Database: WormBase phenotype annotations
Description: Nuclei of specific cells are smaller compared to control animals.
Identifier: WBPhenotype:0001792
Synonyms: nuclear size decreased
Parent terms: is a nuclear size abnormal

Genes whose perturbation gives this phenotype (176):
- act-4: (RNAi) WBPaper00038381
- act-5: (RNAi) WBPaper00038381
- ani-2 (Anillin-like protein 2): (RNAi) WBPaper00038381
- atln-1: (RNAi) WBPaper00038381
- atp-2: (RNAi) WBPaper00038381
- B0041.9: (RNAi) WBPaper00038381
- B0412.6 (ncRNA): (RNAi) WBPaper00038381
- B0412.7: (RNAi) WBPaper00038381
- byn-1: (RNAi) WBPaper00038381
- C03H5.10: (RNAi) WBPaper00038381
- C16A3.11: (RNAi) WBPaper00038381
- cap-1: (RNAi) WBPaper00038381
- ccm-3: (RNAi) WBPaper00038381
- cct-1: (RNAi) WBPaper00038381
- cct-4: (RNAi) WBPaper00038381
- cct-5: (RNAi) WBPaper00038381
- chs-1: (RNAi) WBPaper00038381
- copa-1: (RNAi) WBPaper00038381
- copb-1: (RNAi) WBPaper00038381
- copb-2: (RNAi) WBPaper00038381
- cox-5B: (RNAi) WBPaper00050412
- csn-6: (RNAi) WBPaper00038381
- ctps-1: (RNAi) WBPaper00038381
- cyb-3: (RNAi) WBPaper00038381
- cyk-4: (RNAi) WBPaper00038381
- dars-1: (RNAi) WBPaper00038381
- dhc-1: (RNAi) WBPaper00038381
- eef-1A.1: (RNAi) WBPaper00038381
- eftu-2: (RNAi) WBPaper00038381
- egg-3: (RNAi) WBPaper00038381
- egl-45: (RNAi) WBPaper00038381
- eif-2beta: (RNAi) WBPaper00038381
- eif-2gamma (protein-synthesizing GTPase): (RNAi) WBPaper00038381
- eif-3.C: (RNAi) WBPaper00038381
- eif-3.I: (RNAi) WBPaper00038381
- erfa-1: (RNAi) WBPaper00038381
- F21D5.7: (RNAi) WBPaper00038381
- F26E4.14: (RNAi) WBPaper00050412
- F28C6.11 (ncRNA): (RNAi) WBPaper00038381
- F28D1.13: (RNAi) WBPaper00038381
- F45G2.8 (Mitochondrial import inner membrane translocase subunit tim-16): (RNAi) WBPaper00038381
- F54E7.11: (RNAi) WBPaper00038381
- F59C6.12 (UPF0598 protein F59C6.12): (RNAi) WBPaper00038381
- fasn-1: (RNAi) WBPaper00038381
- fib-1: (RNAi) WBPaper00038381
- gck-1: (RNAi) WBPaper00038381
- gld-1: (RNAi) WBPaper00038381
- H06I04.8: (RNAi) WBPaper00038381
- H06I04.9: (RNAi) WBPaper00038381
- his-47: (RNAi) WBPaper00038381
- his-57 (Histone H2A): (RNAi) WBPaper00038381
- his-61: (RNAi) WBPaper00038381
- his-65: (RNAi) WBPaper00038381
- his-68: (RNAi) WBPaper00038381
- hsp-4 (Endoplasmic reticulum chaperone BiP homolog;Heat shock 70 kDa protein D): (RNAi) WBPaper00038381
- ifet-1: (RNAi) WBPaper00038381
- iff-1: (RNAi) WBPaper00038381
- ima-3 (Importin subunit alpha-3): (RNAi) WBPaper00038381; (RNAi) WBPaper00005637; (RNAi) WBPaper00042522
- imb-3: (RNAi) WBPaper00038381
- inx-14: (RNAi) WBPaper00038381
- inx-8: (RNAi) WBPaper00038381
- inx-9: (RNAi) WBPaper00038381
- K11H12.12 (ncRNA): (RNAi) WBPaper00038381
- K11H12.13: (RNAi) WBPaper00038381
- kin-19: (RNAi) WBPaper00038381
- lin-41: (RNAi) WBPaper00038381
- lmn-1: (RNAi) WBPaper00038381
- lpin-1: (RNAi) WBPaper00038381
- lsm-5: (RNAi) WBPaper00038381
- mdt-19: (RNAi) WBPaper00038381
- mek-2: (RNAi) WBPaper00038381
- mog-5: (RNAi) WBPaper00038381
- mog-7: (RNAi) WBPaper00038381
- mpk-1: (RNAi) WBPaper00038381
- mrpl-47: (RNAi) WBPaper00038381
- mup-4: (RNAi) WBPaper00038381
- ndub-10: (RNAi) WBPaper00038381
- ned-8: (RNAi) WBPaper00038381
- nmt-1: (RNAi) WBPaper00038381
- nmy-2: (RNAi) WBPaper00038381
- noca-1: (RNAi) WBPaper00038381
- npp-10: (RNAi) WBPaper00038381
- npp-19: (RNAi) WBPaper00064303
- npp-22: (RNAi) WBPaper00064303
- npp-7: (RNAi) WBPaper00038381; (RNAi) WBPaper00064303
- nspb-1: (RNAi) WBPaper00038381
- nspb-2: (RNAi) WBPaper00038381
- nspb-3: (RNAi) WBPaper00038381
- nspb-4: (RNAi) WBPaper00038381
- nspb-5: (RNAi) WBPaper00038381
- nud-1 (Nuclear migration protein nudC): (RNAi) WBPaper00038381
- ostb-1: (RNAi) WBPaper00038381
- paa-1: (RNAi) WBPaper00038381
- pab-1: (RNAi) WBPaper00038381
- pbs-2: (RNAi) WBPaper00038381
- pcf-11: (RNAi) WBPaper00038381
- plrg-1: (RNAi) WBPaper00038381
- pod-1: (RNAi) WBPaper00038381
- puf-5: (RNAi) WBPaper00029045
- puf-6 (Pumilio domain-containing protein 6): (RNAi) WBPaper00029045
- puf-7: (RNAi) WBPaper00029045
- R151.11: (RNAi) WBPaper00038381
- R151.12: (RNAi) WBPaper00038381
- R151.13: (RNAi) WBPaper00038381
- ran-1: (RNAi) WBPaper00038381; (RNAi) WBPaper00005637
- ran-2: (RNAi) WBPaper00038381
- ran-3: (RNAi) WBPaper00038381; (RNAi) WBPaper00005637; (RNAi) WBPaper00042522
- rho-1: (RNAi) WBPaper00038381
- rike-1: (RNAi) WBPaper00038381
- rmd-1: (RNAi) WBPaper00038381
- rpl-10a: (RNAi) WBPaper00038381
- rpl-12: (RNAi) WBPaper00038381
- rpl-13: (RNAi) WBPaper00038381
- rpl-15: (RNAi) WBPaper00038381
- rpl-17: (RNAi) WBPaper00038381
- rpl-26: (RNAi) WBPaper00038381
- rpl-30: (RNAi) WBPaper00038381
- rpl-31: (RNAi) WBPaper00038381
- rpl-39: (RNAi) WBPaper00038381
- rpl-4: (RNAi) WBPaper00038381
- rpl-6: (RNAi) WBPaper00038381
- rplp-0: (RNAi) WBPaper00038381
- rpn-6.1: (RNAi) WBPaper00038381
- rpn-7: (RNAi) WBPaper00038381
- rps-10: (RNAi) WBPaper00038381
- rps-11: (RNAi) WBPaper00038381
- rps-12: (RNAi) WBPaper00038381
- rps-13: (RNAi) WBPaper00038381
- rps-15: (RNAi) WBPaper00038381
- rps-16: (RNAi) WBPaper00038381
- rps-17: (RNAi) WBPaper00038381
- rps-19: (RNAi) WBPaper00038381
- rps-2: (RNAi) WBPaper00038381
- rps-20: (RNAi) WBPaper00038381
- rps-21: (RNAi) WBPaper00038381
- rps-23: (RNAi) WBPaper00038381
- rps-26 (Small ribosomal subunit protein eS26): (RNAi) WBPaper00038381
- rps-27A: (RNAi) WBPaper00038381
- rps-28: (RNAi) WBPaper00038381
- rps-29: (RNAi) WBPaper00038381
- rps-3: (RNAi) WBPaper00038381
- rps-3A: (RNAi) WBPaper00038381
- rps-5: (RNAi) WBPaper00038381
- rps-7: (RNAi) WBPaper00038381
- rps-8: (RNAi) WBPaper00038381
- rps-9 (Small ribosomal subunit protein uS4): (RNAi) WBPaper00038381
- rpsa-1: (RNAi) WBPaper00038381
- rpt-4: (RNAi) WBPaper00038381
- skp-1: (RNAi) WBPaper00038381
- smgl-1: (RNAi) WBPaper00038381
- sna-3: (RNAi) WBPaper00038381
- snap-1: (RNAi) WBPaper00038381
- snap-29: (RNAi) WBPaper00038381
- snr-2: (RNAi) WBPaper00038381
- snr-4: (RNAi) WBPaper00038381
- snr-5: (RNAi) WBPaper00038381
- snr-6: (RNAi) WBPaper00038381
- snr-7: (RNAi) WBPaper00038381
- srpa-68 (Signal recognition particle subunit SRP68): (RNAi) WBPaper00038381
- syf-3: (RNAi) WBPaper00038381
- T01C3.11: (RNAi) WBPaper00038381
- T05G5.17: (RNAi) WBPaper00038381
- tba-1: (RNAi) WBPaper00038381
- tbg-1: (RNAi) WBPaper00038381
- teg-4: (RNAi) WBPaper00038381
- timm-23: (RNAi) WBPaper00038381
- trcs-2: (RNAi) WBPaper00038381
- ttr-14: (RNAi) WBPaper00038381
- ubq-1: (RNAi) WBPaper00038381
- ubq-2: (RNAi) WBPaper00038381
- ucr-1 (Cytochrome b-c1 complex subunit 1, mitochondrial;Peptidase M16 C-terminal domain-containing protein): (RNAi) WBPaper00038381
- vha-11: (RNAi) WBPaper00038381
- vps-4: (RNAi) WBPaper00038381
- Y48G8AL.7: (RNAi) WBPaper00038381
- Y57E12AL.6: (RNAi) WBPaper00038381
- ZC434.4: (RNAi) WBPaper00038381
